regulation of presynaptic membrane potential
Rattus norvegicus, Gene Ontology annotations

Any process that modulates the potential difference across a presynaptic membrane.

Identifier: GO:0099505
Synonyms: regulation of pre-synaptic membrane potential
Parent terms: is a regulation of membrane potential
Aspect: biological process
Evidence codes: IEA electronic annotation; ISO sequence orthology

Genes annotated directly (3):
- Kcnj9 (potassium inwardly-rectifying channel, subfamily J, member 9): involved in, ISO
- Rimbp2 (RIMS binding protein 2): involved in, ISO
- Casr (calcium-sensing receptor): involved in, IEA; ISO

Genes annotated directly: involved in, IEA (40):
Gabra1, Gabra2, Gabra3, Gabra5, Gabrb1, Gabrb2, Gabrr1, Glra1, Gria1, Gria2, Gria3, Gria4, Grik1, Grik2, Grik3, Grik4, Grik5, Grin1, Grin2a, Grin2b, Grin2d, Grin3b, Htr3a, Kcna1, Kcna2,
Kcna4, Kcnc1, Kcnc2, Kcnc4, Kcnh1, Kcnj11, Kcnj3, Kcnj6, Kcnj8, Kcnma1, Kcnmb4, Kcnq5, Scn10a, Scn1a, Scn2a

Complexes and other annotated entities (1):
- GluK2 glutamate ionotropic kainate-type receptor complex: involved in, IEA
